# CP66-MEL

Organism: Homo sapiens
Source: Harmonizome dataset GDSC Cell Line Gene Expression Profiles
Set type: cell line
Association: gene-cell line associations by differential expression of gene across cell lines
Measurement: gene expression by microarray

High expression (127):
- BCAS3 (BCAS3 microtubule associated cell migration factor)
- PRKAR1A (protein kinase cAMP-dependent type I regulatory subunit alpha)
- AMZ2 (archaelysin family metallopeptidase 2)
- TTLL4 (tubulin tyrosine ligase like 4)
- MRPS7 (mitochondrial ribosomal protein S7)
- GALK1 (galactokinase 1)
- S100A1 (S100 calcium binding protein A1)
- CAPN3 (calpain 3)
- UCHL5 (ubiquitin C-terminal hydrolase L5)
- TGDS (TDP-glucose 4,6-dehydratase)
- PSMD12 (proteasome 26S subunit, non-ATPase 12)
- KAT2B (lysine acetyltransferase 2B)
- NME1 (NME/NM23 nucleoside diphosphate kinase 1)
- CLTC (clathrin heavy chain)
- PHB1 (prohibitin 1)
- MAD2L1BP (MAD2L1 binding protein)
- ZNF106 (zinc finger protein 106)
- C1QTNF3 (C1q and TNF related 3)
- TCN1 (transcobalamin 1)
- PCDH7 (protocadherin 7)
- SLC19A2 (solute carrier family 19 member 2)
- SOAT1 (sterol O-acyltransferase 1)
- MRPL24 (mitochondrial ribosomal protein L24)
- PPP1R3C (protein phosphatase 1 regulatory subunit 3C)
- POLR3G (RNA polymerase III subunit G)
- USP32 (ubiquitin specific peptidase 32)
- IFI16 (interferon gamma inducible protein 16)
- GPS1 (G protein pathway suppressor 1)
- SAP30BP (SAP30 binding protein)
- PEX19 (peroxisomal biogenesis factor 19)
- TPMT (thiopurine S-methyltransferase)
- TEX2 (testis expressed 2)
- HSP90AB1 (heat shock protein 90 alpha family class B member 1)
- PLP1 (proteolipid protein 1)
- ATP5PD (ATP synthase peripheral stalk subunit d)
- PDK4 (pyruvate dehydrogenase kinase 4)
- FNTB (farnesyltransferase, CAAX box, subunit beta)
- TMCO1 (transmembrane and coiled-coil domains 1)
- BCAP29 (B cell receptor associated protein 29)
- INPP5F (inositol polyphosphate-5-phosphatase F)
- COX11 (cytochrome c oxidase copper chaperone COX11)
- CPQ (carboxypeptidase Q)
- ANKS1A (ankyrin repeat and sterile alpha motif domain containing 1A)
- FBXO9 (F-box protein 9)
- PTRH2 (peptidyl-tRNA hydrolase 2)
- TIMP2 (TIMP metallopeptidase inhibitor 2)
- MDH1 (malate dehydrogenase 1)
- MRPL12 (mitochondrial ribosomal protein L12)
- REV3L (REV3 like, DNA directed polymerase zeta catalytic subunit)
- SLC26A4 (solute carrier family 26 member 4)
- RNF14 (ring finger protein 14)
- ASAH1 (N-acylsphingosine amidohydrolase 1)
- CTNNB1 (catenin beta 1)
- PLEKHB1 (pleckstrin homology domain containing B1)
- NOX4 (NADPH oxidase 4)
- TACO1 (translational activator of cytochrome c oxidase I)
- TBC1D16 (TBC1 domain family member 16)
- UCK2 (uridine-cytidine kinase 2)
- APC (APC regulator of Wnt signaling pathway)
- ZNF24 (zinc finger protein 24)
- CCDC47 (coiled-coil domain containing 47)
- SUPT4H1 (SPT4 homolog, DSIF elongation factor subunit)
- STX7 (syntaxin 7)
- TDRD7 (tudor domain containing 7)
- PSMC5 (proteasome 26S subunit, ATPase 5)
- ATP5MC3 (ATP synthase membrane subunit c locus 3)
- GPD2 (glycerol-3-phosphate dehydrogenase 2)
- MLANA (melan-A)
- SLC67A1-AS (SLC67A1 antisense RNA)
- APOOL (apolipoprotein O like)
- AMD1 (adenosylmethionine decarboxylase 1)
- FAH (fumarylacetoacetate hydrolase)
- SDCBP (syndecan binding protein)
- ST3GAL6 (ST3 beta-galactoside alpha-2,3-sialyltransferase 6)
- SIGMAR1 (sigma receptor chaperone 1)
- SPAG9 (sperm associated antigen 9)
- CCT3 (chaperonin containing TCP1 subunit 3)
- PIR (pirin)
- GREB1 (growth regulating estrogen receptor binding 1)
- MCC (MCC regulator of Wnt signaling pathway)
- VDAC1 (voltage dependent anion channel 1)
- CHST11 (carbohydrate sulfotransferase 11)
- COIL (coilin)
- TBC1D4 (TBC1 domain family member 4)
- ROPN1B (rhophilin associated tail protein 1B)
- SNX10 (sorting nexin 10)
- SERPINA3 (serpin family A member 3)
- PSMB4 (proteasome 20S subunit beta 4)
- MAGEC1 (MAGE family member C1)
- OSBPL10 (oxysterol binding protein like 10)
- SLC16A6 (solute carrier family 16 member 6)
- KAT7 (lysine acetyltransferase 7)
- ACOX1 (acyl-CoA oxidase 1)
- IGF2BP3 (insulin like growth factor 2 mRNA binding protein 3)
- COX7A2 (cytochrome c oxidase subunit 7A2)
- SLC25A4 (solute carrier family 25 member 4)
- TYR (tyrosinase)
- TMEM135 (transmembrane protein 135)
- MRPL35 (mitochondrial ribosomal protein L35)
- STX6 (syntaxin 6)
- EDNRB (endothelin receptor type B)
- CCN3 (cellular communication network factor 3)
- PCMT1 (protein-L-isoaspartate (D-aspartate) O-methyltransferase)
- MRPL58 (mitochondrial ribosomal protein L58)
- TRPM1 (transient receptor potential cation channel subfamily M member 1)
- MYO5A (myosin VA)
- MAGEA4 (MAGE family member A4)
- CBR1 (carbonyl reductase 1)
- SLC25A13 (solute carrier family 25 member 13)
- HELZ (helicase with zinc finger)
- CA14 (carbonic anhydrase 14)
- INPP4B (inositol polyphosphate-4-phosphatase type II B)
- CHCHD3 (coiled-coil-helix-coiled-coil-helix domain containing 3)
- BLZF1 (basic leucine zipper nuclear factor 1)
- WIPI1 (WD repeat domain, phosphoinositide interacting 1)
- MKLN1 (muskelin 1)
- WWTR1 (WW domain containing transcription regulator 1)
- ITGB3 (integrin subunit beta 3)
- ADAM23 (ADAM metallopeptidase domain 23)
- ABCC2 (ATP binding cassette subfamily C member 2)
- METTL13 (methyltransferase 13, eEF1A N-terminus and K55)
- LZTS1 (leucine zipper tumor suppressor 1)
- LYST (lysosomal trafficking regulator)
- MMP8 (matrix metallopeptidase 8)
- PTENP1 (phosphatase and tensin homolog pseudogene 1)
- IL24 (interleukin 24)
- UFC1 (ubiquitin-fold modifier conjugating enzyme 1)

Low expression (262):
CALML4, ZER1, CMKLR2, FBXL6, TBL1Y, GMEB2, AP3B2, SCGN, NPPC, TUBA4A, MINK1, DAP, KCND1, RUBCN, IL18R1, APOC3, TEAD3, PILRB, KLK7, MIS12, IL22RA1, ZBTB7A, CA9, TNK2, PPFIA2,
CRNN, POU4F3, SLC35E1, HTR7, LSM14B, KLF15, DMRT1, KCNJ1, CCR7, FGF18, UPK3B, SPRR3, CCL13, TRERF1, RASAL1, PVT1, DDX11, NFKBIA, FBXW4P1, KCNQ2, CNGA3, VOPP1, LIME1, PRKG2, CTDNEP1,
SGSM2, IBSP, KCNK15, HLA-DQB2, PRPF8, CASP10, GUCA2B, LGALS13, STAG2, HUNK, ADAM8, KDM6B, EXPH5, ROBO3, VNN1, PLAAT2, ATXN2L, KCNIP2, STX1A, SIPA1L3, S100A9, SULT4A1, ADGRF1, SSTR2, PGF,
GUCY2C, NDEL1, INHBE, ZNF710, TRIM17, IL1A, HBD, PLXNA2, ZC3H7B, AFF2, ZNF611, SNTG2, SETD4, NGB, GH1, SCNN1A, LYVE1, WRAP53, GNRH1, KLF1, PAK5, KMT2A, QPCTL, WNT4, ZC3H12A,
IL18, ZNF415, PIWIL1, FSTL4, IFNB1, ALDH3B2, CX3CL1, NOS1AP, CD3E, ANAPC5, IL12B, IL1R2, PCNT, KRT33A, DOT1L, PNMT, POU6F2, TP73, PAPOLB, TFE3, PER1, FCN3, JCHAIN, EFS, P2RY6,
DSE, NEUROD2, EPN3, DCLRE1C, OGN, AGT, SZT2, TH, LOC399491, CD5, COL9A1, ZNF202, TNFSF15, ZNF142, BRF1, OXTR, SLC25A42, KCNJ12, SPINK4, PSORS1C2, PCDHGB6, SRRM2, PIDD1, CDK10, TRAPPC4,
FLJ13224, FXR2, SLC27A6, NCR3, BTG4, PKD2L1, SLC22A2, CEACAM5, LILRA3, LPO, LRRK1, KIR2DL5A, CLIC2, HTR5A, R3HDM2, AKAP3, ARFGAP1, SDC1, ORM1, CORO7, ATL2, FSHR, IFNA1, KDM4D, CLEC3B,
OMP, ZNF160, TMEM156, CAMK2A, CHRNA1, UBE2G1, DIDO1, ITGAE, USP53, MAST4, BRINP2, MZF1, ROS1, OGT, SPMAP2, TLX2, VSX1, TNF, KCNE2, TLR7, CSDC2, SPATA1, CNGA1, KIR3DL3, KHDRBS2,
CLIC3, GJA1, MMUT, FOXE1, ELAPOR1, NLRP3, SCTR, ADAMTS6, TENT4A, ZCWPW1, SNCAIP, HTR4, VAMP2, GSDMB, KRT84, MYBBP1A, ADAM3A, IFNA21, HMGCS1, FGFR1, EDC4, GNRHR, KLKB1, OR2C1, AGAP4,
EYA3, TRHR, APBA3, LOC155060, LMX1B, WRNIP1, MTMR10, DBT, RRAD, TP53I11, HAND1, GABRA1, LSP1, HBZ, CD3G, HYMAI, ITGB6, NFKB2, G6PC1, ALPP, DSC3, GORASP2, ALPK3, TPD52L2, ZZZ3,
NMU, BRSK2, DHX15, TENT2, NOMO3, AOC3, TAFAZZIN, RXFP3, MAPK8IP3, PAN2, CRIP1, GJB5
